# collagen disease

Organism: Xenopus tropicalis
Source: Alliance of Genome Resources disease annotations
Evidence codes: IEA electronic annotation

A connective tissue disease that characterized by connective tissue disease that has material basis in inheritable defects in collagen.

Associated genes (22):
- tlr2 (toll like receptor 2): implicated via orthology, IEA based on Tl (Dme)
- dnm1 (dynamin 1): implicated via orthology, IEA based on shi (Dme)
- LOC116406628 (toll-like receptor 6): implicated via orthology, IEA based on Tl (Dme)
- serpinf1 (serpin peptidase inhibitor, clade F (alpha-2 antiplasmin, pigment epithelium derived factor), member 1): marker via orthology, IEA based on SERPINF1 (Hsa)
- tlr14.3 (toll-like receptor14 isotype 3): implicated via orthology, IEA based on Tl (Dme)
- tlr13 (toll-like receptor 13): implicated via orthology, IEA based on Tl (Dme)
- lemd3 (LEM domain containing 3): implicated via orthology, IEA based on LEMD3 (Hsa)
- nfkbia (NFKB inhibitor alpha): implicated via orthology, IEA based on cact (Dme)
- nfkbie (nuclear factor of kappa light polypeptide gene enhancer in B-cells inhibitor, epsilon): implicated via orthology, IEA based on cact (Dme)
- tlr14.2 (toll-like receptor14 isotype 2): implicated via orthology, IEA based on Tl (Dme)
- tlr22 (toll-like receptor 22): implicated via orthology, IEA based on Tl (Dme)
- dnm3 (dynamin 3): implicated via orthology, IEA based on shi (Dme)
- LOC100485358 (toll-like receptor 2): implicated via orthology, IEA based on Tl (Dme)
- tlr1 (toll-like receptor 1): implicated via orthology, IEA based on Tl (Dme)
- tlr21 (toll-like receptor 21): implicated via orthology, IEA based on Tl (Dme)
- XB5889249 (provisional ortholog of toll like receptor 1): implicated via orthology, IEA based on Tl (Dme)
- col4a1 (collagen, type IV, alpha 1): implicated via orthology, IEA based on Col4a1 (Dme)
- LOC100485927 (toll-like receptor 2 type-2): implicated via orthology, IEA based on Tl (Dme)
- tlr6 (toll like receptor 6): implicated via orthology, IEA based on Tl (Dme)
- dnm2 (dynamin 2): implicated via orthology, IEA based on shi (Dme)
- LOC100487973 (toll-like receptor 2): implicated via orthology, IEA based on Tl (Dme)
- col4a2 (collagen, type IV, alpha 2): implicated via orthology, IEA based on Col4a1 (Dme)

Further genes annotated to more specific terms (207):
ace, adamts13, adamts2, adipoq, aebp1, agt, ano5, anxa5, apcs.2, apcs.3, arpc2, atp7a, atp7b, azgp1 (provisional), b3galt6, b4galt7, bank1, bdnf, bmp1, c1r, c1rl, c1s, c3, cav1, ccdc134,
ccl20, ccl20.2, ccl20a, ccl4, ccr6, cd86, cenpc, cfb, chst14, clu, col1a1, col1a2, col2a1, col3a1, col4a5, col5a1, col5a2, col7a1, cp, creb3l1, crh, crh.2, crp.1, crp.2, crtap,
ctss, cxcl10, cxcl16, cxcl9, cxcr3.2, dcn, dse, edn1, eln1, esr1, esr2, f11r, f2, fas, fbn1, fcgr1, fcrla, fcrlb, fkbp10, fkbp14, fli1, flna, flt4, fosl2, gpx3,
grip1, gstm1, hgf, hmgb1, hnrnpl, ifitm5, ifng, il10, il13ra1, il1b, il1r1, il27ra, il6, irak1, jak2, jam3, kdelr2, kdr, LOC100489735, LOC100490728, LOC100491214, LOC100491968, LOC100492134, LOC100492966, LOC100494132,
LOC100494460, LOC100494743, LOC100494903, LOC100497762, LOC100497914, LOC101733740, LOC101734099, LOC101734387, LOC101734514, LOC101734646, LOC105945914, LOC105946710, LOC105946938, LOC108646250, LOC116406716, LOC116406858, LOC116406860, lox, lrp5, lta, lum, mbl2, mbtps2, mesd, mhc1-uaa,
mhc1-uba1.2, mhc1-uba12, mhc1-uba13, mhc1-uba13.2, mhc1-uba13.3, mhc1-uba13.4, mhc1-uba13.5, mhc1-uba14, mhc1-uba15, mhc1-uba16, mhc1-uba16.2, mhc1-uba16.3, mhc1-uba16.4, mhc1-uba2, mhc1-uba2.2, mhc1-uba4, mhc1-uba5, mhc1-uba6, mhc1-uba7.2, mhc1-uba7.3, mhc1-uba7.4, mhc1-uba7.5, mhc1-uba7.6, mhc1-uca, mhc1-uda,
mhc2-daa, mhc2-dab, mmp1, mmp9.2, mpv17, mr1l, muc1, myh9, ngf, notch4, p3h1, p4hb, pdgfrb, pecam1, phldb1, plod1, plod2, ppib, prdm5, ptgs2, ptpn22, rbp4, sec24d, selenop1, serpine1,
serpinf2, serpinh1, slc11a1, slc39a13, smad4, smpd3, snrnp35, snrnp70, snrpb, snrpc, sp7, sparc, stat4, suco, tap1, tap2, tent5a, tgfb1, tgfbr1, thbs2, tmem38b, tnf, tnxb, top2a, vegfa,
vegfb, vwf, wnt1, wrn, XB22062350, XB5960289, znf469

Identifier: DOID:854
Synonyms: collagen diseases; collagen disorder
Parent terms: is a connective tissue disease
Child terms with annotated genes: Kniest dysplasia (1); Alport syndrome (6); osteogenesis imperfecta (33); Ehlers-Danlos syndrome (28); mixed connective tissue disease (9); scleroderma (133); epidermolysis bullosa dystrophica (3); polymyalgia rheumatica (36); Keloid (1)
